Organism: Caenorhabditis elegans
Source: WormCat

Genes (2):
- gpb-2 (Guanine nucleotide-binding protein subunit beta-2)
- gpb-1 (Guanine nucleotide-binding protein subunit beta-1;WD_REPEATS_REGION domain-containing protein)

Category: Signaling: heteromeric G protein: G beta subunit
